nodal binding
Gallus gallus, Gene Ontology annotations

Binding to a nodal protein, a member of the transforming growth factor-beta superfamily.

Identifier: GO:0038100
Parent terms: is a protein binding
Aspect: molecular function
Evidence codes: IBA biological aspect of ancestor; IEA electronic annotation

Genes annotated directly (2):
- ACVR1C (activin A receptor type 1C): enables, IEA
- CFC1 (cripto, FRL-1, cryptic family 1): enables, IBA
